Organism: Candida dubliniensis CD36
Source: Gene Ontology annotations
Aspect: biological process
Evidence codes: IEA electronic annotation

Genes annotated directly (1):
- CDC28 (cyclin-dependent serine/threonine-protein kinase): acts upstream of or within, IEA

GO term: positive regulation of meiotic DNA double-strand break formation involved in reciprocal meiotic recombination
Any process that activates or increases the frequency, rate or extent of meiotic DNA double-strand break formation involved in reciprocal meiotic recombination.
Identifier: GO:1905263
Synonyms: up regulation of meiotic DNA double-strand break formation involved in reciprocal meiotic recombination; up-regulation of meiotic DNA double-strand break formation involved in reciprocal meiotic recombination; upregulation of meiotic DNA double-strand break formation involved in reciprocal meiotic recombination
Parent terms: is a positive regulation of meiotic DNA double-strand break formation; is a regulation of meiotic DNA double-strand break formation involved in reciprocal meiotic recombination
Regulates: positively regulates meiotic DNA double-strand break formation involved in reciprocal meiotic recombination
